# heparan sulfate N-sulfotransferase activity

Organism: Caenorhabditis elegans
Source: Gene Ontology annotations
Aspect: molecular function
Evidence codes: IBA biological aspect of ancestor; IEA electronic annotation

Catalysis of the reaction: 3'-phosphoadenylyl sulfate + alpha-D-glucosaminyl-[heparan sulfate](n) = adenosine 3',5'-bisphosphate + 2 H+ + N-sulfo-alpha-D-glucosaminyl-[heparan sulfate](n).

Genes annotated directly (1):
- hst-1 (Heparan sulfate N-sulfotransferase 1): enables, IEA; IBA

Identifier: GO:0015016
Synonyms: [heparan sulfate]-glucosamine N-sulfotransferase activity; [heparan sulphate]-glucosamine N-sulphotransferase activity; desulfoheparin sulfotransferase activity; heparin-glucosamine N-sulfotransferase activity; heparitin N-sulfotransferase activity; heparitin N-sulphotransferase activity
Parent terms: is a heparan sulfate sulfotransferase activity
